Organism: Danio rerio
Source: FishEnrichr library GO Biological Process GeneRIF Predicted zscore
Set type: genes predicted for the term from their co-expression with genes already linked to it

Genes (75):
jam3b, quob, mdka, boc, col12a1b, mmp2, dlx1a, nanos1, rbp4, f10, mmp15a, cdh2, prkar1aa, igf2b, pdgfra, foxo4, cxcl18b, fgfr2, mmp14b, slit3, fzd2, mab21l1, gbx2, vsx1, myh10,
igfbp2a, gsk3ba, meis1b, myo1b, sparc, fosl2, dpt, sdc2, smad1, s1pr1, itgb1a, acvrl1, dusp6, nr2f2, fabp7a, dlx2a, il6st, creb3l2, pdgfrb, evx2, atoh8, plod1a, robo2, zeb1b, fn1a,
cyp26b1, ltbp3, vdac2, mmp14a, nog2, dysf, col4a5, sox9a, hapln1a, col12a1a, shox, met, nr2f1a, col1a1b, yap1, macf1a, col18a1a, inhbb, hspg2, isl1a, sox5, tfap2a, pkd2, cdon, dlx5a

Gene set: cell dedifferentiation (GO:0043697)
